Organism: Homo sapiens
Source: Enrichr library lncHUB lncRNA Co-Expression
Set type: genes whose expression correlates most with the named gene across public RNA-seq samples
Resource: https://amp.pharm.mssm.edu/lnchub/

Genes (100):
RIPPLY2, TH, CHGA, REEP2, MAPRE3, RIMBP2, TPBGL, DKK3, ST8SIA3, BEX4, PARD6A, DISP2, FIMP1, HNRNPUL2-BSCL2, CHRNA3, PLCXD3, BSCL2, SCAMP5, TERF2IP, NALF1, GABARAPL2, SCN3B, JAKMIP1, SCG2, FAM222A,
NKIRAS1, TCEAL2, DNER, TUB, STMN2, TCEAL7, GPR162, SCG5, SMIM45, NDRG4, SYNGR3, CEND1, QDPR, LIN7B, UNC80, MLLT11, TMEM179, B4GAT1, NAP1L5, UNC79, CELF4, PHOX2A, C18orf32, ASTN1, FAM171B,
PPP2R5B, BEX1, DRD2, BEGAIN, CAMK2N2, GCH1, NLRP1, APLP1, CELF3, CCDC181, SLC22A17, PRCP, TSTD2, RAB39B, KCNQ2, NSG2, ATP1A3, CDK5R2, YPEL4, ACYP2, TAGLN3, DUSP26, SLC8A3, PRCD, FBLL1,
MARCHF4, TCEAL6, CAMK2B, RAB3C, NYAP1, SHF, SYT4, MAP6, ELAVL4, RUNDC3A, TMOD1, ZNF540, TCEAL5, CDS2, RUFY3, INA, FAIM2, SLC24A2, NGB, JPH4, HABP4, TMIE, ADGRA1, KCNG4, SYP

Gene list: LINC02734
